# midface hypoplasia, hearing impairment, elliptocytosis, and nephrocalcinosis

Organism: Homo sapiens
Source: Rat Genome Database disease ontology annotations
Evidence codes: IAGP association of genotype and phenotype

A syndrome characterized by midface hypoplasia, hearing impairment, elliptocytosis, and nephrocalcinosis that has material basis in hemizygous mutation in the AMMECR1 gene on chromosome Xq23.

Genes annotated directly (1):
- AMMECR1 (AMMECR nuclear protein 1): IAGP from ClinVar; IAGP from OMIM; IAGP from ClinVar PMID:25741868

Identifier: DOID:0111859
Synonyms: AMMECR1-RELATED CONDITION; MFHIEN
Parent terms: is a X-linked recessive disease; is a nephrocalcinosis; is a syndrome; is a hereditary elliptocytosis; is a Hearing Loss; is a Craniofacial Abnormalities
